# nuclear senile cataract

Organism: Xenopus laevis
Source: Alliance of Genome Resources disease annotations
Evidence codes: IEA electronic annotation

A senile cataract that is characterized by opacification of the lens nucleus and caused by changes related to aging.

Associated genes (1):
- fto.L (FTO alpha-ketoglutarate dependent dioxygenase L homeolog): implicated via orthology, IEA based on FTO (Hsa)

Identifier: DOID:13963
Synonyms: senile nuclear sclerosis
Parent terms: is a senile cataract
